PGM5 (Homo sapiens): relations recorded in MSigDB transcription factor motif sets

PGM5 has its expression controlled by IRF1; IRF2; MYOD1; TCF3.